Organism: Homo sapiens
Source: PTMsigDB
Category: kinase substrate sites curated by PhosphoSitePlus

Substrates and sites (8):
- FGFR1 (fibroblast growth factor receptor 1): Y653; Y654
- RUFY1 (RUN and FYVE domain containing 1): Y400; Y389
- BAK1 (BCL2 antagonist/killer 1): Y108
- TNK2 (tyrosine kinase non receptor 2): Y860; Y859
- PAK1 (p21 (RAC1) activated kinase 1): Y153
- PTK2 (protein tyrosine kinase 2): Y925; Y577; Y1007; Y898; Y742; Y861; Y441; Y194; Y576
- MET (MET proto-oncogene, receptor tyrosine kinase): Y1235
- BCAR1 (BCAR1 scaffold protein, Cas family member): Y12

Kinase: Etk/BMX
